microRNA set: protein auto-ADP-ribosylation (GO:0070213)
Species: Mus musculus
Database: miEAA, GO Annotations indirect mature

microRNAs (23):
- mmu-miR-19b-3p
- mmu-miR-17-5p
- mmu-miR-139-5p
- mmu-miR-340-5p
- mmu-miR-181a-5p
- mmu-miR-10b-5p
- mmu-miR-149-5p
- mmu-miR-297a-5p
- mmu-miR-709
- mmu-miR-590-3p
- mmu-miR-7b-5p
- mmu-miR-24-3p
- mmu-miR-15a-5p
- mmu-miR-3082-5p
- mmu-miR-129-5p
- mmu-miR-339-5p
- mmu-miR-3075-5p
- mmu-miR-10a-5p
- mmu-miR-706
- mmu-miR-26a-5p
- mmu-miR-124-3p
- mmu-miR-9-5p
- mmu-miR-7a-5p
